Organism: Rattus norvegicus
Source: Rat Genome Database disease ontology annotations
Evidence codes: ISO sequence orthology

Genes annotated directly (2):
- Myh7 (myosin heavy chain 7): ISO from OMIM; ISO from ClinVar PMID:10024460; ISO from ClinVar PMID:10563488; 4 more
- Mir208b (microRNA 208b): ISO from ClinVar PMID:25741868

Disease: autosomal dominant hyaline body myopathy
A hyaline body myopathy that has material basis in heterozygous mutation in MYH7 on 14q11.2.
Identifier: DOID:0111269
Synonyms: autosomal dominant myosin storage congenital myopathy 7A; CMYO7A; CMYP7A; congenital myopathy 7A; MSMA; myopathy with lysis of type I myofibrils
Parent terms: is a autosomal dominant disease; is a scapuloperoneal myopathy; is a hyaline body myopathy
